Bach2 (BTB and CNC homology, basic leucine zipper transcription factor 2)
Mus musculus, ChIP-Atlas target genes

Method: ChIP-seq peaks within 1 kb of the transcription start site, averaged over public experiments; at most 1,000 genes are listed

Genes ranked by mean peak score (1000):
Gclm, Blmh, Lrp8, Pla2g6, Srxn1, Adrm1, Rheb, Prdx1, Midn, Cltc, Txnrd1, Cd276, Brd2, Ankrd55, Kbtbd7, Ptges3, Snrpc, Txlnb, Ube2v1, Zfp652, Slc39a4, Mpp4, Hacd4, Psmd1, Crem,
Ly96, Psma3, Psap, Slc39a13, Epb41l1, Gtf2a1, Mafg, Tomm20, Impact, Fosl1, Leng8, Pnpla8, Gsr, Aldoa, Ufl1, Sod1, Bach1, Slc16a6, Arsg, Stk40, Tmt1a, Pkd1, Herpud2, Cela1, Il15ra,
Slc3a2, Cox18, Hsp90ab1, Rpl22l1, Abcf3, Ftl1, Fgl2, Cd1d1, Rhbdd3, Ewsr1, Etv5, Ap1g1, Srp19, Txnl1, Mideas, Fam219a, Dnai1, Rassf1, Keap1, Mmp9, Npcd, Cbx6, E2f6, Smim3, Cep120,
Myl6b, Flot1, Psmd7, Apobec3, Abcb6, Katnal1, Cox20, Zfand5, Tubb4b, Lrrfip1, Rab5if, Ppp1r16b, Unkl, Klc1, S100a3, Mdc1, Kmt2d, Mad1l1, Ubc, Txn1, F2rl2, Fam110a, H3c6, Slc15a3, Ctla2b,
G3bp1, Mxd3, Tgif1, Cd28, Hspb7, Nlrp1b, Ccser2, Nqo1, Zwint, Mllt11, Cdc42se1, H1f4, Kcnab2, H1f3, Ctla2a, Socs3, Vcp, Tmem140, Mief1, Ino80, Klrb1c, Rtel1, Tbcel, Glrp1, Plaa,
Rex1bd, Psmc2, Nfe2l2, H1f2, Pde4b, Sqstm1, H2bc6, Rbbp7, Pcyt1a, Sspn, Stard3nl, Maco1, Oxsm, Vars1, D17H6S56E-5, Eif3d, Aox1, Ndufa5, Asb15, Arhgdib, Zfp91, Lpxn, Preb, St7, Numbl,
Itprip, Havcr2, Serpinb9g, Pitpnm2, Nrdc, Ppm1f, Btbd19, Ldlrad4, Rhog, H3c13, H2bc18, Fbxo40, Dhrs9, Asmt, Fbxo30, Ptch1, Tbxas1, Slc25a45, Oaf, Secisbp2, Pik3cd, Cpsf1, Wdfy2, Vps18, Emp1,
F2r, Trpm2, Psmd5, Afmid, Atmin, Gadd45a, Taf7, Rock2, Pgrmc2, Tnrc6a, Gadd45g, Serpinb9, Usp14, Pafah2, H2bc12, H2ac12, Guk1, H6pd, H2bc4, H2ac6, Evi2a, Evi2, Zmynd8, Chpf2, Nploc4,
H3c7, Ccl3, Psmd11, Olfm2, Oser1, Oas3, H3c2, Smg5, Ubb, Ttc41, Hsp90b1, Dclre1c, Xpot, Gadd45b, H3c15, H3c14, Crisp1, Scrn3, Cln3, Cirsr, Apobr, Atf7ip, H4c11, Aspscr1, C1qbp,
Zfp219, Nt5dc1, Tmem209, Ssmem1, Psen1, Nudt9, Zbtb6, Hcst, Bltp3b, Slc66a3, Gapdh, Tbk1, Polg2, Ctdp1, Atosa, Osbpl9, Eif1ax, Snai3, Pltp, Kazald1, H4c17, Srsf2, Mfsd11, Ccdc166, Slc7a11,
Lamc1, Cxcl10, H4c1, H3c1, Psma6, Slc25a51, Meig1, Arid5a, Psmd12, Commd1, Adnp2, Zfp566, Mapre2, Snd1, Psmc3, Hgs, Arl16, Psmd14, H3c3, Isy1, Ptpre, Nlrp1a, Sypl1, H2ac19, H2ac18,
Klhl3, Tpst2, H3c10, Osbpl3, Vim, H3c11, Spag9, Rgl2, Zfand4, Rmc1, Filip1, H2bc24, H2bc23, H2ac24, H2ac23, Hspa4, H2bc15, H2ac15, Ghitm, Cdk14, Map2k7, Psip1, H4c18, Ywhag, Rbck1,
Pold2, BC005537, Tsc22d4, Akap8l, Birc6, Ttc4, Mdm2, Dcaf1, H2bc21, H2ac21, H2ac20, Elmo3, Zfp869, Haspin, Sertad2, Pigx, Cep19, Bcl2l1, Pacsin2, Tnfaip3, Tex19.2, Tex19.1, Il18rap, Rtca, Adnp,
U2surp, Dynlt4, Ubxn4, Ifi204, Zrsr2-ps1, Kctd9, Cdca2, Plac1, Pomp, H4c3, Hspb3, Flvcr1, Dst, Bend6, Nsfl1c, Ndrg3, Zfp790, Ubqln1, Plekha7, B4galt7, Lpin3, Btaf1, Mrps28, Ubash3b, Tnfsf11,
Dapk3, Psma1, Zfp945, H2bc9, Atf1, Eif3b, Plekhh3, Or10aa1, Psmb6, Spata13, Cmklr1, Blcap, H2bc14, H2bc13, H2ac13, Cdc50a, Retreg1, Ammecr1l, Eapp, Il10, Ndel1, Ngly1, Mcts1, Mocos, H2bc22,
H2ac22, Tinf2, Irgm1, Mpp7, Hapstr1, Me1, Foxa1, Capns1, Faf1, Snx10, Tigit, Dnaja1, Rgcc, Zswim7, Ttc19, H2bc11, H2ac11, Tuba1c, Spi1, Ncbp2, Ncbp2as2, Zer1, Ypel5, Zfp708, Angptl4,
Ranbp2, Anxa7, Csnk2a1, B230219D22Rik, Zfat, Tars1, Ddhd1, Ecpas, Med23, H3c4, Egr2, Trappc3, Dpysl2, Nme1, Trim41, Gbp3, Nf2, Poc5, Mtf2, Dffb, Cep104, Tsc22d1, Gsta4, Tbl1xr1, Sh2d1b1,
Mynn, Lrrfip2, Tbc1d22a, Atp6v0a1, Rdm1, Sfi1, Itgb7, H2ax, Rpl14, Mccc1, Maml3, Crisp3, H2bc8, H2ac8, Cass4, Nwd1, Txnl4a, Naa12, Gcnt1, Sugp2, Armc6, Amdhd2, Zfp963, Hjurp, A730008H23Rik,
Slc37a2, H4c9, Srgn, Rad54l2, Kdm8, Xtbd1, Akap10, Gm13285, Fxyd4, Mlkl, Tnpo1, Ptafr, Tfap4, Cd300lb, Rbm47, Zfp719, Gm13290, Gm13289, Zfp524, Pkn3, Fiz1, Egln2, Eloc, Rad23a, H3c8,
Zfp1, Gne, Poldip3, H4c4, Tfdp1, Il6, Rab33b, Etfrf1, Or4e2, Ptp4a1, Nrros, Nars1, Zcwpw1, Mepce, Zfp87, Rit1, Il2ra, Ube4b, Zfp398, Mapk9, Cxcr5, Slc44a2, H2ac4, Vps29, Rad9b,
L2hgdh, Dmac2l, Psma5, Htatip2, Adgre5, Rffl, Psma2, Mrpl32, Cmas, Cst7, Fhit, H4c8, Kiz, Fcrl1, Mrpl39, Rnf113a2, BC049762, Serpinb6b, Rps20, Kif13a, Nt5dc3, H4c12, BC147527, Slc38a7, Sde2,
2300009A05Rik, Mrpl33, Zfp407, H4c14, Usp34, Psmb1, Wrnip1, Lilrb4b, Fbxo22, Gm12258, Depp1, Tbc1d7, Mtg1, Dnajc7, Atp5mc2, Wwox, Srp14, H2ac25, Zfp113, Rap2b, Dock10, Rbm27, Rsad1, Hadh, Eci1,
Zpbp2, Nphp4, Cpeb2, Zcchc14, Atg5, Hilpda, Gabarapl1, Rps7, Gstp1, Flcn, Zfp433, Kctd5, Gm32687, Cd5, Zfp948, Cry2, Anxa1, Nelfb, H2bc3, Pde4a, Gtf2h3, Eif2b1, Tatdn3, Nsl1, Ksr1,
Eif5, Dnai7, Elof1, Tmem230, Sprtn, Exoc8, Tmem41b, Piwil4, Sema4d, Sytl1, Phf5a, Aco2, Sdf4, B3galt6, Trim12c, Tex14, Kmo, Epn1, Zfp119a, Gon4l, D16Ertd472e, H2bc1, H2ac1, Xpo7, Il10ra,
Map2k2, Zfp560, Rnf115, Polr3c, Lmna, Ube2j2, Prr7, Trim12a, Cyren, Dhx16, Ube2g2, Epb41, Dock9, Rapgef6, Bfsp2, Rbm14, Gm21992, Dnajc2, Bola1, Or4e5, Trib3, Ing4, Rps29, Dus1l, Gm13288,
Dguok, Slc22a12, Rad23b, Gm13287, Mtmr4, Lilrb4a, Oasl1, Laptm5, Fxr2, Ccdc88b, Prr12, Lrrc8b, Mterf1a, Nras, Mrpl44, Tuba4a, Clcn3, Nsun3, Emc7, Trim37, Tnp2, Srpk2, Pip4p1, Gck, Sec24d,
Rb1cc1, Ss18l1, Rab3gap2, Psma7, Hacd3, Ski, Srrm2, Gpr146, Zfp617, Gbp7, Pex3, Adat2, H4f16, AW549877, Trap1, Herc2, Akna, Ppih, Lair1, Dnajc11, Uhrf1, Psmd3, Pold3, H3f3b, Trim69,
1110002E22Rik, Tnfrsf8, Kcnj1, Tnfsf14, Vmp1, Stam2, Pttg1ip, Ptrh2, Trex1, Dynlt2a2, Dynlt2a3, Gtf3c6, Pigq, Baz1b, Cep164, Hnrnpf, Iqch, Aagab, Wipf1, Mrpl12, Srd5a3, Tusc2, Whamm, Trp53rkb, Dcaf10,
Ift46, Cnpy3, Ccl24, Phf23, Btbd8, Hspe1, Hspd1, Ercc6l, Dpp8, Nfkbiz, Ap2m1, Tmem175, Gak, Larp4, Tcte3, Atg16l2, Sh3bp5, Kdsr, Smim14, Rgs1, Zfp771, Ap1m1, Osgin1, Ermard, Commd9,
Gm13275, Zfp870, Trim5, Atxn7l1, Zfp148, Ssbp1, Ndufs7, Chmp4b, Bckdhb, Ubr4, Pithd1, Cdc34, Birc5, Pomt1, Zc3h10, Ermardl2, Synj2, Clk3, Snrnp48, Osbp, Ctsd, Nup54, Dap, Zfp959, Rara,
Naa25, Sec31a, Lamp2, Ccar1, Ttc39a, Yipf2, Timm29, Phf8, Cd44, 3110040N11Rik, Lrrc59, Tsacc, Ralgps1, Cct3, Utp3, Usp39, Lmtk2, Rangap1, Washc1, Psmc5, Ftsj3, Rimbp3, Lims1, Lactb2, Ptcd2,
Mrps27, Fbp2, Tatdn2, Sumf1, Napa, Oasl2, Uspl1, Stx4a, Slc9a1, Kmt2c, Fem1b, Pdlim1, Med7, Cox16, Eya2, Wipi2, Gstt2, Ppp1r15a, Plekha4, Gm13276, Tmem183a, Or4c52, Csde1, Adam10, Gas2l3,
Dazap2, Tes, Zfp142, Eef2k, Bcs1l, Scrib, Rubcn, Zfand2a, Trip4, Rpl27, Mterf1b, Tyw5, Maip1, Ly9, Timm13, Nat9, Atf6b, Zyx, Nomo1, Zp1, Tgfbr2, Or4c126, Ikbkg, Mcat, Riok2,
Serinc3, Ttpal, Atad2b, Zbtb37, Map1a, Batf3, Klhl21, Lat, Fam3c, Diaph1, Zfp12, Spry4, Pcm1, Pam16, Get1, Trmt10c, Med9, H2ac10, Srrm1, Mef2c, Cd180, Ccdc107, Slc39a8, Gprin3, Glipr1,
Wwp1, Ubxn8, Slc26a11, Sh3gl1, Sgsh, Fitm2, Trim65, Mapk11, Canx, Exosc6, Ddost, Birc3, Slc7a1, Utp14a, Cyp11a1, Nup50, Nufip2, Itgal, Marchf3, Hibch, Rps3a1, Nr2c2ap, Txndc11, Gsn, Anks3,
Dnaaf8, Smap2, Tmbim4, Rbsn, Ninj2, Golga1, Slc25a38, Chordc1, Zcwpw2, Azi2, Smpdl3a, H4c6, Ifnz, Dnajb9, Klhl9, Dnpep, Atad2, Ttbk2, Gmcl1, Hspa8, Bbs12, Mrs2, Tmco6, Pcmtd1, Htra2,
Cdk11b, Mtmr14, Phf1, Gm13279, Gm13278, Gm13272, Gorasp2, Adprs, Cdk19, Zc3h18, Hpgds, Aldh9a1, Pdf, Eif4a1, Psmb2, Atp8b4, Agk, Yif1a, Eif4ebp1, Or4c127, Gnpda1, Ticam1, Slc35f5, Gcc2, Tob2,
Pcca, Gpr31b, Usp10, Osbpl8, Myo18a, Rasgrp3, Matcap1, Trp53rka, Elf1, Arrdc1, Il6ra, Ndst2, Cenpu, Ibtk, Hint1, Gm13277, Fra10ac1, Atp10a, Ulk2, Sh3bp4, Tubd1, Rps6kb1, Trafd1, Tmem39a, Opa3,
Mrpl45, Lcp2, Dnajb6, Rnps1, Fos, Rps19, Wrap53, Trp53, Lrrc51, Dip2c, Csnk1g2, Pafah1b1, Rpl5, Tmem179b, Rbks, Babam2, Man2c1, Acap1, Acaa1a, Pcyt2, Nat10, Cep295, Dnajb2, Cbl, Syt11,
Pih1d2, Nkapd1, Ubxn7, Tpp2, St6gal1, Plscr3, Tcp11l1, Nop2, Emc9, D030056L22Rik, Isca1, Pfkm, Dcp1a, Samd11, Pgghg, Arhgef4, Zfp513, Irag2, Rassf5, Itga6, Ep400, Eif1ad, Banf1, Tmx3, Spg11
